Organism: Homo sapiens
Source: ChEA3 tissue library, skin
Content: genes co-expressed with the factor in samples of this tissue

Co-expressed genes (300):
RP11-447H19.2, MRPS10P2, RP11-488L18.6, PITX3, RP11-344G13.2, CBX1P3, RP11-115A15.4, LAMP5, CDK2AP2P1, RP11-54I5.1, ZKSCAN8P1, ZNF863P, NECAB2, RPL31P52, MTCO3P1, OR7E21P, TMEM37, AP000721.4, MTCO3P40, EIF4A2P2, FTH1P22, CHDH, LSM3P5, TMEM39A, RHBDD1,
RP11-364M6.1, NCOR1P2, AC004941.5, VIM2P, CTC-451P13.1, RP11-368J22.2, COX6CP6, UQCRBP2, FDPSP3, RPL26P30, CNN2P11, EXTL2P1, GAPDHP47, RP11-552O4.2, MTHFD2P4, AC090453.1, EXTL2, IGSF1, ADIPOR1P1, AC010878.3, MTCO3P29, HNRNPCP7, ERO1A, EVX2, RP13-93L13.2,
TEKT2, CTPS2, RPL26P35, WNT11, WDR35, ABCA4, LAMTOR3P1, AASS, BOLA2P1, RPS27P27, ADGRV1, RP11-227D13.2, XXBAC-BPG248L24.12, PRR13P2, AC006538.4, RP11-438N5.4, HMGN2P24, RP11-552J9.9, NBPF7P, RP11-405A12.1, ZNF461, RP11-2G17.1, AC007383.6, RP11-404O13.4, ZNF815P,
WASHC2EP, CHEK2, RP11-342M1.6, SNRPN, TEKT4, PTH2, LDAH, GLG1, RPS2P6, GCSHP2, PCDHA11, MTCO1P47, HMGB3P14, MAP9, NBPF17P, SUB1P2, SNURF, LBHD1, ACAT2, ACTG1P18, AC009237.2, PCDHAC1, RP11-444B24.2, PCDHA10, RP11-162G10.1,
RPL6P30, CASP1, WDHD1, CDC42P5, CYP51A1, UNC13A, AFG3L2P1, TLK2P1, MTHFD2, RPS3P7, FNDC11, ZBTB44, RP11-152F13.10, IDH1, EARS2, ZNF627, CTB-50L17.2, ELOCP19, RP11-611O2.3, RPL5P28, FAR2P2, LILRA4, RPLP1P6, RP11-677M14.6, RPL35AP19,
NR1H3, HAT1, LARP7, IPO8P1, SALL2, GRM4, BRD7P1, OR7E129P, IARS1, RP11-182N22.7, RPS6P22, COL9A1, ADD2, IGF2BP1, ZMYND8, CTC-459F4.6, ARPC3P2, RP11-630D6.1, MEIOB, GULP1, GALNT17, ZNF721, RP11-613M10.8, SAR1AP3, JAKMIP2,
PCYT1B, LGMNP1, OR7E2P, AGAP9, USP44, AC008268.2, ARID3B, RP11-458F8.3, SALL4, RP11-206L10.8, RIMKLA, CECR2, CTD-3006G17.2, TP53BP1, DDX18P1, FAM169A, KLHL3, PEBP1P3, TDRP, ACVR2B, FAM86B3P, KLHL42, GAPDHP41, ZNF214, NR6A1,
DZIP3, MSANTD3-TMEFF1, RPS9P1, RPL7AP64, TMSB15A, AC124312.1, TRIM71, HSPE1P7, PHC1, VASH2, LIN28A, BNIP3P9, RCOR2, CAMKV, RP11-11C20.1, PVRIG2P, GABRB3, LDHB, RP11-226L15.1, IDI1, TMEM14DP, IGLL1, PRKAA2, RPL32P9, SLFN13,
SFTA3, RPL23AP24, CTD-2643K12.1, RPL5P6, WNK3, TERF1, PIPOX, PIF1, POLR3G, ZFP42, ZNF532, BDH2P1, PKMP5, TMEM135, RP11-165N19.2, LIN28B, RWDD2B, RP11-120B7.1, TUNAR, ADAMTS20, IFT80, RPL7L1P12, ZNF90, L1TD1, CNOT9,
PRDM14, PHF21B, CHCHD2P8, FUT9, ATCAY, VWDE, GOLGA2P3Y, CNTNAP2, C20orf96, TTC8, RP11-91A18.1, TCEAL2, WDR86, PTK2, RPL21P2, CCDC160, IL17RD, RP11-432F4.2, FAM3B, ANKRD18CP, C16orf82, COPB1, BSN, CHORDC2P, MFSD6L,
ZNF608, RBMX2P2, MARCKS, CRIPTO, MTBP, ZFP30, MDM2, NPM1P32, FNIP1, ASS1P9, UNC5D, NPFFR2, VRTN, U47924.6, UGP2, SVBP, FGFR4, ZFP82, NOAZFP, RP5-1155K23.4, NLN, GRID2, FZD5, ALG5, KIZ,
RNF32, HPN, ZNF589, C10orf105, OR5AW1P, RP11-274B21.13, RPS7P7, HGF, TRIM24, ZNF486, RPSAP55, COX4I1P2, RP11-561B11.2, FREM2, ERVV-1, DAMA-236L13.20, ZNF730, SHANK2, ZNF676, RP11-18B16.1, CRIP3, CA11, STARD4, ZNF253, PATE4

Transcription factor: ZNF334 (zinc finger protein 334)
